GO term: lung lobe morphogenesis
Species: Mus musculus
Database: Gene Ontology annotations
Description: The process in which the anatomical structures of a lung lobe are generated and organized. A lung lobe is a projection that extends from the lung.
Identifier: GO:0060463
Parent terms: is a anatomical structure morphogenesis; part of lung morphogenesis; part of lung lobe development
Child terms with annotated genes: lung lobe formation (1)
Aspect: biological process
Evidence codes: IGI genetic interaction; IMP mutant phenotype

Genes annotated directly (8):
- Lif (leukemia inhibitory factor): acts upstream of or within, IGI with Igf1 PMID:16691571
- Tgfbr2 (transforming growth factor, beta receptor II): acts upstream of or within, IMP PMID:18990706
- Grhl2 (grainyhead like transcription factor 2): acts upstream of or within, IMP PMID:21377456
- Fgfr2 (fibroblast growth factor receptor 2): acts upstream of or within, IMP PMID:16989802
- Igf1 (insulin-like growth factor 1): acts upstream of or within, IGI with Lif PMID:16691571; IMP PMID:16691571
- Sec24b (SEC24 homolog B, COPII coat complex component): acts upstream of or within, IMP PMID:20215345
- Foxf1 (forkhead box F1): acts upstream of or within, IMP PMID:11493558
- Shh (sonic hedgehog signaling molecule): acts upstream of or within, IMP PMID:9731532

Further genes annotated to more specific terms (1):
- Gata4 (GATA binding protein 4)
